negative regulation of actin filament bundle assembly (GO:0032232)
Homo sapiens, miEAA, GO Annotations indirect mature

microRNAs (117):
- hsa-let-7b-5p
- hsa-let-7e-5p
- hsa-miR-125a-3p
- hsa-miR-1271-5p
- hsa-miR-128-1-5p
- hsa-miR-128-2-5p
- hsa-miR-1303
- hsa-miR-134-3p
- hsa-miR-1343-5p
- hsa-miR-140-3p
- hsa-miR-147a
- hsa-miR-181a-5p
- hsa-miR-182-5p
- hsa-miR-1914-3p
- hsa-miR-193b-3p
- hsa-miR-193b-5p
- hsa-miR-19a-3p
- hsa-miR-19b-3p
- hsa-miR-203a-5p
- hsa-miR-222-3p
- hsa-miR-223-5p
- hsa-miR-224-3p
- hsa-miR-26b-5p
- hsa-miR-297
- hsa-miR-299-3p
- hsa-miR-30c-5p
- hsa-miR-3136-3p
- hsa-miR-3150a-3p
- hsa-miR-3151-5p
- hsa-miR-3163
- hsa-miR-3175
- hsa-miR-3179
- hsa-miR-3184-5p
- hsa-miR-3187-3p
- hsa-miR-320a-3p
- hsa-miR-320b
- hsa-miR-320c
- hsa-miR-320d
- hsa-miR-335-5p
- hsa-miR-342-5p
- hsa-miR-34a-5p
- hsa-miR-34c-5p
- hsa-miR-361-3p
- hsa-miR-3659
- hsa-miR-3662
- hsa-miR-3675-5p
- hsa-miR-3688-5p
- hsa-miR-3936
- hsa-miR-3942-5p
- hsa-miR-423-5p
- hsa-miR-4429
- hsa-miR-4435
- hsa-miR-4447
- hsa-miR-4472
- hsa-miR-4491
- hsa-miR-449a
- hsa-miR-449b-5p
- hsa-miR-4641
- hsa-miR-4657
- hsa-miR-4658
- hsa-miR-4664-5p
- hsa-miR-4690-3p
- hsa-miR-4701-5p
- hsa-miR-4703-5p
- hsa-miR-4743-5p
- hsa-miR-4755-3p
- hsa-miR-4786-5p
- hsa-miR-483-5p
- hsa-miR-491-5p
- hsa-miR-5010-3p
- hsa-miR-5087
- hsa-miR-518a-5p
- hsa-miR-5194
- hsa-miR-5197-5p
- hsa-miR-522-3p
- hsa-miR-527
- hsa-miR-548au-3p
- hsa-miR-548s
- hsa-miR-552-3p
- hsa-miR-567
- hsa-miR-5681a
- hsa-miR-5685
- hsa-miR-5693
- hsa-miR-574-5p
- hsa-miR-588
- hsa-miR-6090
- hsa-miR-6734-5p
- hsa-miR-6738-5p
- hsa-miR-6742-5p
- hsa-miR-6763-5p
- hsa-miR-6779-3p
- hsa-miR-6781-5p
- hsa-miR-6782-5p
- hsa-miR-6790-5p
- hsa-miR-6796-5p
- hsa-miR-6818-5p
- hsa-miR-6825-5p
- hsa-miR-6864-5p
- hsa-miR-6867-5p
- hsa-miR-6881-5p
- hsa-miR-6890-5p
- hsa-miR-7106-5p
- hsa-miR-7150
- hsa-miR-7155-3p
- hsa-miR-7515
- hsa-miR-766-3p
- hsa-miR-766-5p
- hsa-miR-769-5p
- hsa-miR-874-5p
- hsa-miR-885-3p
- hsa-miR-891a-3p
- hsa-miR-92a-3p
- hsa-miR-92b-3p
- hsa-miR-939-5p
- hsa-miR-941
- hsa-miR-96-5p
- hsa-miR-99b-3p
